GO term: mitochondrial tRNA thio-modification
Species: Aspergillus nidulans FGSC A4
Database: Gene Ontology annotations
Description: The addition a sulfur atom to a nucleotide in a mitochondrial tRNA molecule.
Identifier: GO:0070903
Parent terms: is a tRNA thio-modification; is a mitochondrial tRNA modification
Aspect: biological process
Evidence codes: IEA electronic annotation

Genes annotated directly (1):
- ANIA_02508 (cysteine desulfurase): involved in, IEA
